SWI5 (Homo sapiens): relations recorded in curated interaction databases

SWI5 interacts with RAD51 (IntAct/BioGRID) [PMID 21252223, 23754376]; S100A10 (IntAct/BioGRID) [PMID 30021884]; SFR1 (IntAct/BioGRID) [PMID 21252223, 33961781].
SWI5 is in a complex with SFR1 (IntAct) [PMID 14681455, 21252223, 32204793].